microRNA set: spliceosomal snRNP assembly (GO:0000387)
Species: Rattus norvegicus
Database: miEAA, GO Annotations indirect mature

microRNAs (1):
rno-miR-18a-5p
